Organism: Candida dubliniensis CD36
Source: Gene Ontology annotations
Aspect: cellular component
Evidence codes: IEA electronic annotation

Genes annotated directly (1):
- KAR3 (Kar3p): located in, IEA

GO term: microtubule minus-end
The end of a microtubule that does not preferentially grow (polymerize).
Identifier: GO:0036449
Synonyms: microtubule minus end
Parent terms: is a microtubule end
